Organism: Macaca mulatta
Source: Gene Ontology annotations
Aspect: cellular component
Evidence codes: IBA biological aspect of ancestor; IEA electronic annotation

Genes annotated directly (5):
- COL6A1 (collagen type VI alpha 1 chain): is active in, IEA
- H6PD (hexose-6-phosphate dehydrogenase/glucose 1-dehydrogenase): is active in, IEA
- HAX1 (HCLS1 associated protein X-1): located in, IEA | is active in, IBA | part of, IEA
- JSRP1: is active in, IBA
- SYNE1 (spectrin repeat containing nuclear envelope protein 1): is active in, IBA

Genes annotated directly: located in, IEA (26):
- ANK1 (ankyrin 1)
- ATP2A1
- ATP2A2
- ATP2A3
- CACNA2D1 (calcium voltage-gated channel auxiliary subunit alpha2delta 1)
- CASQ1 (calsequestrin 1)
- CASQ2 (calsequestrin 2)
- CMYA5 (cardiomyopathy associated 5)
- F6ZX97
- FKBP1B (FKBP prolyl isomerase 1B)
- FSD2 (fibronectin type III and SPRY domain containing 2)
- GSTM4 (glutathione S-transferase mu 4)
- MTMR12 (myotubularin related protein 12)
- NOL3 (nucleolar protein 3)
- NOS1 (nitric oxide synthase 1)
- POMT1 (protein O-mannosyltransferase 1)
- RASD1 (ras related dexamethasone induced 1)
- RYR1 (ryanodine receptor 1)
- RYR2 (ryanodine receptor 2)
- S100A1 (S100 calcium binding protein A1)
- SLC30A7 (solute carrier family 30 member 7)
- SYNE2 (spectrin repeat containing nuclear envelope protein 2)
- THBS1 (thrombospondin 1)
- THBS4 (thrombospondin 4)
- TMEM38A (transmembrane protein 38A)
- XDH (xanthine dehydrogenase)

Genes annotated directly: is active in, IBA | located in, IEA (6):
- A0A1D5R8D2
- AKAP6 (A-kinase anchoring protein 6)
- ITPR1 (inositol 1,4,5-trisphosphate receptor type 1)
- ITPR2 (inositol 1,4,5-trisphosphate receptor type 2)
- JPH1 (junctophilin 1)
- JPH2 (junctophilin 2)

Further genes annotated to more specific terms (17):
- A0A5F8APL3
- ASPH (aspartate beta-hydroxylase)
- CALR (calreticulin)
- CALU (calumenin)
- DHRS7C (dehydrogenase/reductase 7C)
- DMPK (DM1 protein kinase)
- FKBP1A (FKBP prolyl isomerase 1A)
- HSP90B1 (heat shock protein 90 beta family member 1)
- JPH3 (junctophilin 3)
- JPH4 (junctophilin 4)
- KLHL41 (kelch like family member 41)
- MRLN (myoregulin)
- PLN (phospholamban)
- REEP5 (receptor accessory protein 5)
- RYR3 (ryanodine receptor 3)
- SRL (sarcalumenin)
- TMEM38B (transmembrane protein 38B)

GO term: sarcoplasmic reticulum
A fine reticular network of membrane-limited elements that pervades the sarcoplasm of a muscle cell; continuous over large portions of the cell and with the nuclear envelope; that part of the endoplasmic reticulum specialized for calcium release, uptake and storage.
Identifier: GO:0016529
Parent terms: is a endoplasmic reticulum; part of sarcoplasm
Child terms with annotated genes: longitudinal sarcoplasmic reticulum (1); terminal cisterna (2); sarcoplasmic reticulum membrane (28); sarcoplasmic reticulum lumen (6)
